# sensory perception of chemical stimulus

Organism: Mus musculus
Source: Gene Ontology annotations
Aspect: biological process
Further genes annotated only to more specific terms: 1249
Evidence codes: IBA biological aspect of ancestor; IDA direct assay; IEA electronic annotation; IMP mutant phenotype; ISO sequence orthology; TAS traceable author statement

The series of events required for an organism to receive a sensory chemical stimulus, convert it to a molecular signal, and recognize and characterize the signal. This is a neurological process.

Genes annotated directly (27):
- Vmn1r25 (vomeronasal 1 receptor 25): acts upstream of or within, TAS PMID:11116090 | involved in, IEA
- V1ra8 (vomeronasal 1 receptor, A8): acts upstream of or within, TAS PMID:11116090 | involved in, IEA
- Vmn1r46 (vomeronasal 1 receptor 46): acts upstream of or within, TAS PMID:11116090 | involved in, IEA
- Vmn1r54 (vomeronasal 1 receptor 54): acts upstream of or within, TAS PMID:11116090 | involved in, IEA
- Vmn1r50 (vomeronasal 1 receptor 50): acts upstream of or within, TAS PMID:11116090 | involved in, IEA
- Vmn1r47 (vomeronasal 1 receptor 47): acts upstream of or within, TAS PMID:11116090 | involved in, IEA
- Vmn1r49 (vomeronasal 1, receptor 49): acts upstream of or within, TAS PMID:11116090 | involved in, IEA
- Vmn1r40 (vomeronasal 1 receptor 40): acts upstream of or within, TAS PMID:11116090 | involved in, IEA
- Vmn1r29 (vomeronasal 1 receptor 29): acts upstream of or within, TAS PMID:11116090 | involved in, IEA
- Vmn1r41 (vomeronasal 1 receptor 41): acts upstream of or within, TAS PMID:11116090 | involved in, IEA
- Vmn1r52 (vomeronasal 1 receptor 52): acts upstream of or within, TAS PMID:11116090 | involved in, IEA
- Vmn1r42 (vomeronasal 1 receptor 42): acts upstream of or within, TAS PMID:11116090 | involved in, IEA
- Taar5 (trace amine-associated receptor 5): involved in, IDA PMID:16878137; IDA PMID:23177478
- Vmn1r13 (vomeronasal 1 receptor 13): acts upstream of or within, TAS PMID:11116090 | involved in, IEA
- Vmn1r10 (vomeronasal 1 receptor 10): acts upstream of or within, TAS PMID:11116090 | involved in, IEA
- Vmn1r14 (vomeronasal 1 receptor 14): acts upstream of or within, TAS PMID:11116090 | involved in, IEA
- Taar7f (trace amine-associated receptor 7F): involved in, IDA PMID:16878137
- Vmn1r30 (vomeronasal 1 receptor 30): acts upstream of or within, TAS PMID:11116090 | involved in, IEA
- Vmn1r44 (vomeronasal 1 receptor 44): acts upstream of or within, TAS PMID:11116090 | involved in, IEA
- Vmn1r43 (vomeronasal 1 receptor 43): acts upstream of or within, TAS PMID:11116090 | involved in, IEA
- Ugt2a1 (UDP glucuronosyltransferase 2 family, polypeptide A1): involved in, IEA; ISO
- Vmn1r11 (vomeronasal 1 receptor 11): acts upstream of or within, TAS PMID:11116090 | involved in, IEA
- Vmn1r15 (vomeronasal 1 receptor 15): acts upstream of or within, TAS PMID:11116090 | involved in, IEA
- Vmn1r48 (vomeronasal 1 receptor 48): acts upstream of or within, TAS PMID:11116090 | involved in, IEA
- Taar4 (trace amine-associated receptor 4): involved in, IDA PMID:16878137; IDA PMID:21690383; IMP PMID:23624375
- Taar3 (trace amine-associated receptor 3): involved in, IDA PMID:16878137
- Vmn1r53 (vomeronasal 1 receptor 53): acts upstream of or within, TAS PMID:11116090 | involved in, IEA

Genes annotated directly: involved in, IBA (5):
Cnga4, Cnga1, Cnga2, Gnas, Gnal

Genes annotated directly: involved in, IEA (168):
Vmn1r26, Vmn1r24, Vmn1r119, Vmn1r221, Vmn1r94, Vmn1r81, Vmn1r219, Vmn1r208, Vmn1r63, Vmn1r237, Vmn1r224, Vmn1r61, Vmn1r19, Vmn1r203, Vmn1r35, Vmn1r55, Vmn1r67, Vmn1r226, Vmn1r152, Vmn1r77, Vmn1r76, Vmn1r1, Vmn1r211, Vmn1r160, Vmn1r169,
Vmn1r171, Vmn1r23, Vmn1r231, Vmn1r218, Vmn1r36, Vmn1r89, Vmn1r82, Vmn1r66, Vmn1r202, Vmn1r213, Vmn1r56, Vmn1r199, Vmn1r103, Vmn1r173, Vmn1r18, Vmn1r62, Vmn1r193, Vmn1r174, Vmn1r20, Vmn1r28, Vmn1r80, Vmn1r188, Vmn1r194, Vmn1r101, Vmn1r197,
Vmn1r201, Vmn1r91, Vmn1r168, Vmn1r238, Vmn1r27, Vmn1r57, Vmn1r5, Vmn1r70, Vmn1r232, Vmn1r225, Vmn1r170, Vmn1r34, Vmn1r114, Vmn1r129, Vmn1r113, Vmn1r68, Vmn1r60, Vmn1r233, Vmn1r206, Vmn1r90, Vmn1r86, Vmn1r122, Vmn1r59, Vmn1r128, Vmn1r200,
Vmn1r9, Vmn1r112, Vmn1r120, Vmn1r179, Vmn1r124, Vmn1r39, Vmn1r175, Vmn1r212, Vmn1r191, Vmn1r45, Vmn1r176, Vmn1r223, Vmn1r222, Vmn1r79, Vmn1r195, Vmn1r32, Vmn1r118, Vmn1r8, Vmn1r33, Vmn1r196, Vmn1r180, Vmn1r88, Vmn1r236, Vmn1r209, Vmn1r116,
Vmn1r6, Vmn1r84, Vmn1r257, Vmn1r58, Vmn1r158, Vmn1r142, Vmn1r198, Vmn1r227, Vmn1r87, Vmn1r117, Vmn1r192, Vmn1r204, Vmn1r75, Vmn1r69, Vmn1r126, Vmn1r21, Vmn1r2, Vmn1r3, Vmn1r185, Vmn1r215, Vmn1r72, Vmn1r83, Vmn1r85, Vmn1r37, Vmn1r64,
Vmn1r157, Vmn1r183, Vmn1r38, Vmn1r217, Vmn1r127, Vmn1r7, Vmn1r151, Vmn1r78, Vmn1r207, Vmn1r31, Vmn1r178, Vmn1r159, Vmn1r205, Vmn1r51, Vmn1r125, Vmn1r234, Vmn1r181, Vmn1r123, Vmn1r17, Vmn1r16, Vmn1r104, Vmn1r121, Vmn1r149, Vmn1r65, Vmn1r228,
Vmn1r184, Vmn1r74, Vmn1r220, Vmn1r210, Vmn1r214, Vmn1r71, Vmn1r22, Vmn1r230, Vmn1r189, Vmn1r229, Vmn1r12, Vmn1r4, Vmn1r115, Vmn1r73, Vmn1r167, Vmn1r235, Vmn1r172, Vmn1r177

Identifier: GO:0007606
Synonyms: chemosensory perception
Parent terms: is a sensory perception
Child terms with annotated genes: sensory perception of smell (1175); detection of chemical stimulus involved in sensory perception (1204); sensory perception of taste (75)
